Organism: Arabidopsis thaliana
Source: Gene Ontology annotations
Aspect: biological process
Evidence codes: IEP expression pattern; IMP mutant phenotype

Genes annotated directly (4):
- ACO1: involved in, IEP PMID:21316254
- ACO2: involved in, IEP PMID:21316254
- DOX1 (Peroxidase superfamily protein): involved in, IEP PMID:12060227
- HK5 (histidine kinase 5): involved in, IMP PMID:18560512

GO term: cellular response to nitric oxide
Any process that results in a change in state or activity of a cell (in terms of movement, secretion, enzyme production, gene expression, etc.) as a result of a nitric oxide stimulus.
Identifier: GO:0071732
Parent terms: is a response to nitric oxide; is a cellular response to oxygen-containing compound; is a cellular response to reactive nitrogen species
